microRNA set: NONHSAG013318
Species: Homo sapiens
Database: miEAA, NPInter mature

microRNAs (44):
- hsa-miR-132-3p
- hsa-miR-141-3p
- hsa-miR-143-3p
- hsa-miR-146a-3p
- hsa-miR-146b-5p
- hsa-miR-154-3p
- hsa-miR-186-3p
- hsa-miR-200a-5p
- hsa-miR-212-5p
- hsa-miR-219a-5p
- hsa-miR-221-3p
- hsa-miR-223-3p
- hsa-miR-300
- hsa-miR-301a-3p
- hsa-miR-301b-3p
- hsa-miR-302a-3p
- hsa-miR-302b-3p
- hsa-miR-302d-3p
- hsa-miR-320b
- hsa-miR-320c
- hsa-miR-320d
- hsa-miR-330-3p
- hsa-miR-338-3p
- hsa-miR-372-3p
- hsa-miR-373-3p
- hsa-miR-374c-5p
- hsa-miR-376a-3p
- hsa-miR-376b-3p
- hsa-miR-381-3p
- hsa-miR-4429
- hsa-miR-4770
- hsa-miR-485-3p
- hsa-miR-487a-3p
- hsa-miR-495-3p
- hsa-miR-520a-5p
- hsa-miR-520b-3p
- hsa-miR-520c-3p
- hsa-miR-520d-5p
- hsa-miR-520e-3p
- hsa-miR-520f-3p
- hsa-miR-5688
- hsa-miR-6088
- hsa-miR-655-3p
- hsa-miR-7153-5p
